Organism: Mus musculus
Source: miEAA, NPInter mature

microRNAs (1):
mmu-miR-223-3p

microRNA set: Hspa1b
